Disease: 3MC syndrome 3
Species: Rattus norvegicus
Database: Rat Genome Database disease ontology annotations
Description: A 3MC syndrome that has material basis in a compound heterozygous mutation in the COLEC10 gene on chromosome 8q24.
Identifier: DOID:0060577
Synonyms: 3MC3; COLEC10-RELATED CONDITION; facial clefting syndrome, Gypsy type; Malpuech facial clefting syndrome; Malpuech syndrome
Parent terms: is a 3MC syndrome; is a congenital heart disease; is a Developmental Disabilities
Evidence codes: ISO sequence orthology

Genes annotated directly (3):
- Colec10 (collectin subfamily member 10): ISO from CTD; ISO from OMIM; ISO from ClinVar PMID:25741868
- Colec11 (collectin sub-family member 11): ISO from CTD PMID:21258343
- Masp1 (MBL associated serine protease 1): ISO from CTD PMID:21258343
